# TG(20:4(5Z,8Z,11Z,14Z)/16:1(9Z)/18:4(6Z,9Z,12Z,15Z))

Organism: Homo sapiens
Source: Harmonizome dataset HMDB Metabolites of Enzymes
Set type: metabolite
Association: protein-metabolite associations by manual literature curation
Measurement: association by literature curation

Genes (34):
APOA1 APOA4 APOA5 APOB APOC3 APOE CD36 CEL CES1 CETP CPT1A CPT1B CPT2 DGAT1 DGAT2 LIPA LIPC LIPE LIPF LIPG LPL MGLL MOGAT1 MOGAT2 MOGAT3
MTTP P4HB PLB1 PNLIP PNLIPRP1 PNLIPRP2 PNPLA3 PNPLA4 SLC27A1

Link: http://www.hmdb.ca/metabolites/HMDB54105
